GO term: nuclear speck organization
Species: Mus musculus
Database: Gene Ontology annotations
Description: A process that is carried out at the cellular level which results in the assembly, arrangement of constituent parts, or disassembly of nuclear specks, a class of nuclear body in which splicing factors are localized.
Identifier: GO:0035063
Synonyms: nuclear speck organisation; nuclear speckle organization
Parent terms: is a nuclear body organization
Aspect: biological process
Evidence codes: IDA direct assay; IEA electronic annotation; ISO sequence orthology; ISS sequence or structural similarity

Genes annotated directly (4):
- Dyrk3 (dual-specificity tyrosine phosphorylation regulated kinase 3): involved in, ISS; IEA; ISO
- Srpk2 (serine/arginine-rich protein specific kinase 2): involved in, IDA PMID:9446799
- Aff2 (AF4/FMR2 family, member 2): acts upstream of or within, ISO PMID:23562910
- Usp50 (ubiquitin specific peptidase 50): acts upstream of or within, ISO (occurs in macrophage) PMID:28094437
